Organism: Candidozyma auris
Source: Gene Ontology annotations
Aspect: biological process
Evidence codes: IEA electronic annotation

Genes annotated directly (1):
- B9J08_004138: acts upstream of or within, IEA

GO term: protein localization to mitotic actomyosin contractile ring
Any protein localization to actomyosin contractile ring that is involved in mitotic cytokinesis.
Identifier: GO:1904498
Synonyms: protein localisation to actomyosin contractile ring involved in cytokinesis after mitosis; protein localisation to actomyosin contractile ring involved in mitotic cytokinesis; protein localization to actomyosin contractile ring involved in cytokinesis after mitosis; protein localization to actomyosin contractile ring involved in mitotic cytokinesis
Parent terms: is a protein localization to actomyosin contractile ring; part of mitotic cytokinesis
